Organism: Homo sapiens
Source: Enrichr library DisGeNET
Set type: genes associated with a disease
Resource: https://www.disgenet.org

Genes (213):
AFF3, AKAP6, ANAPC4, AOX3P-AOX2P, APBA1, ARHGAP15, ARID2, ATAD2B, ATF7IP, ATP2A1, ATXN2L, ATXN7L2, BANK1, BCAR3, BCL11A, BMPR2, BSN, BTN2A1, BTN2A2, BTN3A1, CACNA1E, CACNA1I, CACNA2D2, CADM2, CALN1,
CALU, CAMKV, CARMIL1, CASC15, CCDC134, CCDC136, CCDC14, CD19, CDH2, CDK2AP1, CEP57, CHST10, CKM, CLN3, CNTN4, COL16A1, CSE1L, CSMD2, CUX1, CYP2D7, CYSTM1, DAG1, DCAF5, DCC, DDN-AS1,
DDX27, DENND4A, DEPDC1B, DEPDC5, DISC1FP1, DLL4, DPP4, DPYD, EFL1, ELAVL2, ELOVL7, ELSPBP1, ERBB4, ESRRG, EXD2, EXOC4, FAM120A, FAM193A, FNIP2, FOXN3, FOXO3, FOXO6, FOXP1, GATB, GBF1,
GGNBP2, GLCCI1, GNL3, GPR158, GRID2, GRK6, GUSBP2, H2BC7, HACD3, HBEGF, HFE, HSF5, IFT81, IGF2BP1, IGFBP7, IP6K1, IVD, JMJD1C, KCNH3, KCNH5, KIF16B, KMT2D, KMT2E, LINC00240, LINC01104,
LINC01122, LINC01299, LINC01572, LINC01876, LINC02210-CRHR1, LINGO1, LONRF2, LRRC14, LRRN2, LUZP2, MACROD2, MAML3, MAN2A1, MAST1, MEF2C, MEF2C-AS1, MIR137HG, MIR9-2HG, MPHOSPH9, MYBPHL, MYH15, NAALAD2, NCOA2, NDUFAF2, NEGR1,
NFIX, NKIRAS1, NR1D2, NSF, NT5DC2, PAX5, PBRM1, PCDH17, PCGF3, PDE1A, PDE1C, PDE4D, PEF1, PHACTR3, PHF2, PINK1, PISD, PITPNM2, PKD1L3, PLCL2, POM121L2, POU6F2, POU6F2-AS2, PPA2, PPM1E,
PPP3R1, PREX1, PRKAG1, PRKD1, PSMA5, PTGER3, PTPRF, PTPRN2, PTPRO, PURG, RALYL, RBFOX1, RBM6, REEP3, RMDN1, RPL15, RUNX1T1, RXRA, SBK1, SCMH1, SEMA3F, SEMA3F-AS1, SFMBT1, SGCZ, SGF29,
SHANK3, SKAP1, SLC17A1, SLC17A4, SLC22A23, SLC39A8, SLC4A10, SLFNL1-AS1, SNX29, SORCS3, ST3GAL3, STAB1, STAU1, SULT1A1, SYT1, SYT7, TANC2, TBR1, TEAD1, TET2, TINAGL1, TMOD2, TNRC6A, TRAIP, TRMT61A,
TSGA10, TSNARE1, TTLL11, TUBA1C, UBE2E1-AS1, ULK4, WNT3, WRN, ZMIZ2, ZNF335, ZNF365, ZNF638, ZSWIM6

Gene set: Intelligence
